Organism: Homo sapiens
Source: TFLink, small- and large-scale evidence

Targets (45):
- ALDH1A2 (aldehyde dehydrogenase 1 family member A2)
- ALOX5AP (arachidonate 5-lipoxygenase activating protein)
- APOB (apolipoprotein B)
- ARHGAP32 (Rho GTPase activating protein 32)
- CDH17 (cadherin 17)
- CEP120 (centrosomal protein 120)
- CTSG (cathepsin G)
- DMXL2 (Dmx like 2)
- DSG3 (desmoglein 3)
- DUT (deoxyuridine triphosphatase)
- EGF (epidermal growth factor)
- EPS8 (EGFR pathway substrate 8, signaling adaptor)
- G6PC1 (glucose-6-phosphatase catalytic subunit 1)
- GATA1 (GATA binding protein 1)
- GPX4 (glutathione peroxidase 4)
- H2BC13 (H2B clustered histone 13)
- LTF (lactotransferrin)
- MARCOL (MARCO like)
- MLLT3 (MLLT3 super elongation complex subunit)
- MMAA (metabolism of cobalamin associated A)
- MMP2 (matrix metallopeptidase 2)
- MPO (myeloperoxidase)
- MYB (MYB proto-oncogene, transcription factor)
- MYBPC1 (myosin binding protein C1)
- MYC (MYC proto-oncogene, bHLH transcription factor)
- NOL3 (nucleolar protein 3)
- NR2F1 (nuclear receptor subfamily 2 group F member 1)
- PLAC8 (placenta associated 8)
- PLPPR3 (phospholipid phosphatase related 3)
- PRG2 (proteoglycan 2, pro eosinophil major basic protein)
- PROC (protein C, inactivator of coagulation factors Va and VIIIa)
- PTPRO (protein tyrosine phosphatase receptor type O)
- PXDN (peroxidasin)
- RCC1 (regulator of chromosome condensation 1)
- REG4 (regenerating family member 4)
- SEMA3C (semaphorin 3C)
- SLTM (SAFB like transcription modulator)
- SPI1 (Spi-1 proto-oncogene)
- SPINK13 (serine peptidase inhibitor Kazal type 13)
- SPINK5 (serine peptidase inhibitor Kazal type 5)
- TM7SF3 (transmembrane 7 superfamily member 3)
- TSPAN8 (tetraspanin 8)
- TXK (TXK tyrosine kinase)
- UGT1A6 (UDP glucuronosyltransferase family 1 member A6)
- YAE1 (YAE1 maturation factor of ABCE1)

Transcription factor: CEBPE (CCAAT enhancer binding protein epsilon)
